GO term: selenium compound metabolic process
Species: Canis lupus familiaris
Database: Gene Ontology annotations
Description: The chemical reactions and pathways involving compounds that contain selenium, such as selenocysteine.
Identifier: GO:0001887
Synonyms: selenium compound metabolism; selenium metabolic process; selenium metabolism
Parent terms: is a metabolic process
Aspect: biological process
Evidence codes: IEA electronic annotation

Genes annotated directly: involved in, IEA (4):
- PSTK (phosphoseryl-tRNA kinase)
- SECISBP2 (SECIS binding protein 2)
- SELENOP (selenoprotein P)
- SEPSECS (Sep (O-phosphoserine) tRNA:Sec (selenocysteine) tRNA synthase)
